Set: negative regulation of programmed cell death (GO:0043069)
Species: Caenorhabditis elegans
Database: WormEnrichr library GO Biological Process GeneRIF
Set type: genes linked to the term through PubMed papers that mention both

Genes (18):
ccm-3, ced-12, ced-3, ced-4, ced-5, ced-9, cep-1, crn-7, dapk-1, egl-1, fsn-1, gck-1, gld-1, lst-4, mpk-1, mtm-1, nuc-1, wip-1
